positive regulation of tumor necrosis factor-mediated signaling pathway
Rattus norvegicus, Gene Ontology annotations

Any process that activates or increases the frequency, rate or extent of tumor necrosis factor-mediated signaling pathway.

Identifier: GO:1903265
Synonyms: positive regulation of tumor necrosis factor-mediated signalling pathway; up regulation of tumor necrosis factor-mediated signaling pathway; up regulation of tumor necrosis factor-mediated signalling pathway; up-regulation of tumor necrosis factor-mediated signaling pathway; up-regulation of tumor necrosis factor-mediated signalling pathway; upregulation of tumor necrosis factor-mediated signaling pathway
Parent terms: is a positive regulation of cytokine-mediated signaling pathway; is a regulation of tumor necrosis factor-mediated signaling pathway
Regulates: positively regulates tumor necrosis factor-mediated signaling pathway
Aspect: biological process
Evidence codes: IBA biological aspect of ancestor; IEA electronic annotation; ISO sequence orthology; ISS sequence or structural similarity

Genes annotated directly (8):
- Trim32 (tripartite motif-containing 32): acts upstream of or within, ISO | involved in, IBA
- Ripk1 (receptor interacting serine/threonine kinase 1): involved in, IEA; ISO
- Cpne1 (copine 1): involved in, IBA; ISO
- Mmp8 (matrix metallopeptidase 8): involved in, ISO; ISS (occurs in microglial cell; part of positive regulation of neuroinflammatory response) PMID:25049354
- Ube2k (ubiquitin-conjugating enzyme E2K): involved in, IEA; ISO
- Nrdc (nardilysin convertase): acts upstream of, ISO
- Traf2 (Tnf receptor-associated factor 2): involved in, IEA; ISO
- Prkn (parkin RBR E3 ubiquitin protein ligase): involved in, ISS; IEA; ISO

Genes annotated directly: involved in, ISO (8):
- Adam10 (ADAM metallopeptidase domain 10)
- Adam17 (ADAM metallopeptidase domain 17)
- Casp1 (caspase 1)
- Casp4 (caspase 4)
- Cdk5r1 (cyclin-dependent kinase 5 regulatory subunit 1)
- Hspa1a (heat shock protein family A (Hsp70) member 1A)
- Hspa1b (heat shock protein family A (Hsp70) member 1B)
- Laptm5 (lysosomal protein transmembrane 5)
